Gcn5 (Gcn5 acetyltransferase)
Drosophila melanogaster, TransmiR v3, ChIP-seq

Level 1: binding at a predicted promoter (144):
dme-bantam, dme-let-7, dme-mir-10, dme-mir-100, dme-mir-1000, dme-mir-1001, dme-mir-1003, dme-mir-1004, dme-mir-1005, dme-mir-1006, dme-mir-1009, dme-mir-1010, dme-mir-1012, dme-mir-1013, dme-mir-1015, dme-mir-1016, dme-mir-10404, dme-mir-11, dme-mir-11182, dme-mir-12, dme-mir-125, dme-mir-13b-2, dme-mir-184, dme-mir-193, dme-mir-2279,
dme-mir-2281, dme-mir-2282, dme-mir-2283, dme-mir-2489, dme-mir-2492, dme-mir-2493, dme-mir-2496, dme-mir-2497, dme-mir-2498, dme-mir-2500, dme-mir-2501, dme-mir-263a, dme-mir-275, dme-mir-276a, dme-mir-277, dme-mir-279, dme-mir-281-1, dme-mir-281-2, dme-mir-282, dme-mir-283, dme-mir-2a-1, dme-mir-2a-2, dme-mir-2b-1, dme-mir-2b-2, dme-mir-303,
dme-mir-304, dme-mir-305, dme-mir-306, dme-mir-308, dme-mir-310, dme-mir-311, dme-mir-312, dme-mir-313, dme-mir-315, dme-mir-318, dme-mir-31a, dme-mir-33, dme-mir-34, dme-mir-3641, dme-mir-3642, dme-mir-3643, dme-mir-3644, dme-mir-3645, dme-mir-375, dme-mir-4910, dme-mir-4911, dme-mir-4913, dme-mir-4914, dme-mir-4915, dme-mir-4917,
dme-mir-4918, dme-mir-4919, dme-mir-4940, dme-mir-4943, dme-mir-4944, dme-mir-4945, dme-mir-4948, dme-mir-4949, dme-mir-4950, dme-mir-4951, dme-mir-4952, dme-mir-4953, dme-mir-4954, dme-mir-4955, dme-mir-4956, dme-mir-4957, dme-mir-4958, dme-mir-4959, dme-mir-4960, dme-mir-4961, dme-mir-4962, dme-mir-4964, dme-mir-4965, dme-mir-4967, dme-mir-4968,
dme-mir-4969, dme-mir-4971, dme-mir-4972, dme-mir-4974, dme-mir-4975, dme-mir-4977, dme-mir-4978, dme-mir-4980, dme-mir-4981, dme-mir-4983, dme-mir-4984, dme-mir-4985, dme-mir-4987, dme-mir-7, dme-mir-79, dme-mir-8, dme-mir-92a, dme-mir-92b, dme-mir-9370, dme-mir-9372, dme-mir-9374, dme-mir-9375, dme-mir-9377, dme-mir-9379, dme-mir-9380,
dme-mir-9382, dme-mir-9384, dme-mir-9388, dme-mir-965, dme-mir-966, dme-mir-967, dme-mir-970, dme-mir-980, dme-mir-982, dme-mir-988, dme-mir-991, dme-mir-992, dme-mir-994, dme-mir-995, dme-mir-996, dme-mir-998, dme-mir-999, dme-mir-9b, dme-mir-9c
